# negative regulation of chloride transport

Organism: Macaca mulatta
Source: Gene Ontology annotations
Aspect: biological process
Evidence codes: IEA electronic annotation

Any process that stops, prevents or reduces the frequency, rate or extent of chloride transport.

Genes annotated directly (1):
- GABRE (gamma-aminobutyric acid type A receptor subunit epsilon): involved in, IEA

Identifier: GO:2001226
Parent terms: is a negative regulation of monoatomic anion transport; is a regulation of chloride transport
Regulates: negatively regulates chloride transport
